# DNA nuclease activity

Organism: Xenopus laevis
Source: Gene Ontology annotations
Aspect: molecular function
Evidence codes: IEA electronic annotation

Catalysis of the cleavage of ester linkages within deoxyribonucleic acid.

Genes annotated directly: enables, IEA (6):
dnase1.L, dnase1l1.S, dnase1l2.L, dnase1l2.S, dnase1l3.L, dnase1l3.S

Further genes annotated to more specific terms (36):
- alkbh1.L (alkB homolog 1, histone H2A dioxygenase L homeolog)
- apex1.L (APEX nuclease (multifunctional DNA repair enzyme) 1 L homeolog)
- apex1.S (APEX nuclease (multifunctional DNA repair enzyme) 1 S homeolog)
- apex2.L (apurinic/apyrimidinic endodeoxyribonuclease 2 L homeolog)
- aplf.L (aprataxin and PNKP like factor L homeolog)
- atrip.S (ATR interacting protein S homeolog)
- dffb.S (DNA fragmentation factor, 40kDa, beta polypeptide (caspase-activated DNase) S homeolog)
- dna2.S (DNA replication helicase/nuclease 2 S homeolog)
- dnase2.L (deoxyribonuclease II, lysosomal L homeolog)
- dnase2b.S (deoxyribonuclease II beta S homeolog)
- ercc4.L (excision repair cross-complementation group 4 L homeolog)
- exd2.L (exonuclease 3'-5' domain containing 2 L homeolog)
- exd2.S (exonuclease 3'-5' domain containing 2 S homeolog)
- exo1.S (exonuclease 1 S homeolog)
- fen1.L (flap structure-specific endonuclease 1 L homeolog)
- fen1.S (flap structure-specific endonuclease 1 S homeolog)
- mgme1.L (mitochondrial genome maintenance exonuclease 1 L homeolog)
- mgme1.S (mitochondrial genome maintenance exonuclease 1 S homeolog)
- mre11.L (MRE11 homolog, double strand break repair nuclease L homeolog)
- mus81.L (MUS81 structure-specific endonuclease subunit L homeolog)
- neil2.L (nei-like DNA glycosylase 2 L homeolog)
- neil3.L (nei-like DNA glycosylase 3 L homeolog)
- ogg1.L (8-oxoguanine DNA glycosylase L homeolog)
- pld3.L (phospholipase D family member 3 L homeolog)
- polb.S (polymerase (DNA directed), beta S homeolog)
- rad9a.L (RAD9 checkpoint clamp component A L homeolog)
- rad9b.L (RAD9 checkpoint clamp component B L homeolog)
- rps3.L (ribosomal protein S3 L homeolog)
- rps3.S (ribosomal protein S3 S homeolog)
- slx1a.L (SLX1 homolog A, structure-specific endonuclease subunit L homeolog)
- snd1.L (staphylococcal nuclease and tudor domain containing protein 1 L homeolog)
- snd1.S (staphylococcal nuclease and tudor domain containing protein 1 S homeolog)
- tatdn1.L (TatD DNase domain containing 1 L homeolog)
- tatdn3.L (TatD DNase domain containing 3 L homeolog)
- trex2.S (three prime repair exonuclease 2 S homeolog)
- xrcc5.L (X-ray repair complementing defective repair in Chinese hamster cells 5 L homeolog)

Identifier: GO:0004536
Synonyms: deoxyribonuclease activity
Parent terms: is a nuclease activity; is a catalytic activity, acting on DNA
Child terms with annotated genes: DNA endonuclease activity (24); DNA exonuclease activity (16)
